Organism: Macaca mulatta
Source: Gene Ontology annotations
Aspect: biological process
Evidence codes: IEA electronic annotation

Genes annotated directly (2):
- TOX (thymocyte selection associated high mobility group box): involved in, IEA
- FOXN1 (forkhead box N1): involved in, IEA

GO term: regulation of positive thymic T cell selection
Any process that modulates the frequency, rate or extent of positive thymic T cell selection.
Identifier: GO:1902232
Synonyms: regulation of positive thymic T lymphocyte selection; regulation of positive thymic T-cell selection; regulation of positive thymic T-lymphocyte selection
Parent terms: is a regulation of T cell differentiation in thymus
Regulates: regulates positive thymic T cell selection
